# ICD10:C92

Organism: Homo sapiens
Source: DISEASES (Jensen lab), knowledge channel; confidence from 1 to 5

Genes annotated directly: confidence 5, MedlinePlus (20):
- AANAT (aralkylamine N-acetyltransferase)
- AARS1 (alanyl-tRNA synthetase 1)
- ABCA3 (ATP binding cassette subfamily A member 3)
- ABCB7 (ATP binding cassette subfamily B member 7)
- ABL1 (ABL proto-oncogene 1, non-receptor tyrosine kinase)
- BCR (BCR activator of RhoGEF and GTPase)
- CBFB (core-binding factor subunit beta)
- FLT3 (fms related receptor tyrosine kinase 3)
- KIT (KIT proto-oncogene, receptor tyrosine kinase)
- KRAS (KRas proto-oncogene, GTPase)
- MYH11 (myosin heavy chain 11)
- NPM1 (nucleophosmin 1)
- NRAS (NRAS proto-oncogene, GTPase)
- NUMA1 (nuclear mitotic apparatus protein 1)
- PML (PML nuclear body scaffold)
- RARA (retinoic acid receptor alpha)
- RUNX1 (RUNX family transcription factor 1)
- RUNX1T1 (RUNX1 partner transcriptional co-repressor 1)
- STAT5B (signal transducer and activator of transcription 5B)
- ZBTB16 (zinc finger and BTB domain containing 16)
